HOXC13 (homeobox C13)
Homo sapiens, ChEA3 tissue library, urinary

Content: genes co-expressed with the factor in samples of this tissue

Co-expressed genes (300):
EPOP, CDX2, NKX2-8, DLX4, NKX3-2, WNT10B, FKBPL, GRK6, TTLL12, EN1, NCAPH, LHX2, GBX1, PYGL, PDX1, PUSL1, CCT3, NKX2-5, LBX1, COPS3, EFTUD2, TUBG1, NOP2, KHSRP, BYSL,
RNF40, UBE2S, KMT5A, FEN1, RANGAP1, OTX1, ALYREF, NABP2, DHFR, LRRC59, RCC1, SNRPB, MYBL2, GEMIN4, USP39, NOP14, SPINK2, CDC45, CCT7, NCAPD2, CDKN2C, ABT1, PA2G4, BARHL2, CHAF1A,
MAP6D1, TACC3, C9orf40, CDC6, DAXX, PSMD3, DCLRE1B, DARS2, HOXD13, CDC25A, HROB, PRCC, INTS14, VAX2, USP5, THAP10, MCIDAS, EIF4A3, PARP1, ENTREP3, MCM2, EIF4G1, GLA, ELK1, PRC1,
FARSA, TIGD3, FZD9, EIF5A, MRPL12, TOMM40, NOLC1, XRCC6, MPP2, ASF1B, EIF3B, NAA10, RRM1, DNAAF5, RPS2, HNRNPAB, FOXM1, NT5C3B, NCAPD3, DDX54, FRAT2, YBX3, EFNA3, PRMT2IP, SSRP1,
SRP68, MCMBP, GATA4, STIP1, PITX3, ADISSP, CDCA5, MCM10, TMEM198, PREP, PRMT5, TRIP13, ZNF689, C1QBP, PPA1, ADCK2, EDC3, RFC2, TCOF1, CSK, SLC10A4, ABCB10, CDT1, PAQR4, SLC1A5,
BOP1, BAK1, PPP4C, PRRT4, KCTD5, MTA2, NSUN2, TAF5L, RPL8, BIRC5, NEUROG2, RHEBP2, RBM42, PPP5C, HAND1, YDJC, RADX, SP9, ADAT3, C18ORF21, CKAP2, CDCA4, NOC2L, ZWINT, RNASEH2A,
ATAD3A, CDK2, MRPL37, TEDC2, EN2, SAC3D1, SNAP47, UBQLN4, TOE1, UBL4A, SENP3, TAF5, PDXP, DHX37, DPF1, INCENP, POP7, FANCE, SNRNP200, PLK1, RAD54L, PPAN, RFC5, TCF19, COIL,
RAC3, PIP5K1A, FARSB, BCL2L12, ESPL1, SNRPA1, POPDC3, TMEM106C, FAF2, MARS1, RPUSD1, NDC1, CTPS1, RPA2, B4GALT2, LRR1, EXO1, NOC4L, TARS1, RUVBL2, UBE2M, SYT3, ULBP3, KRTAP19-1, NHP2,
SAE1, ABCF2, REEP4, GTF3C5, NPAS1, VGLL2, ADORA2B, JPH3, CCDC184, PKMYT1, PCGF6, ABCF1, PGAM1, RNF187, RAET1K, GLO1, PANX2, RAN, CCDC86, ZNF296, IRAK1, CENPU, DMRTA2, RPS2P5, TPI1P2,
BORA, FBL, HMX3, RNPEP, PCNA, YBX1, KPNB1, ESS2, SIX1, MRPS34, TFAP2A, MIF, TP73, GEMIN8P4, MLST8, GMNN, UBE2O, ALKBH5, ZNF473, MRM2, ISL2, TFDP1, CSTF2, LMNB2, BRSK2,
GTSE1, TK1, DDX21, CERS1, DDX23, FASN, DTL, ELOVL4, CENPQ, MTFR2, MCM7, GATA6, CFAP119, NME2, DCTPP1, RDM1, C22orf46P, TRABD, CMC4, PDCD2L, NKRF, ZNF768, DLX1, PPP6R1, FANCI,
KIF11, THOC3, DDX49, CCT5, SLC7A5P1, SETD1A, TARS2, MAZ, MRGBP, ACLY, KATNB1, PBK, FOXK2, CPOX, GPKOW, CDC25C, MCM4, DIRAS1, AKT1S1, LMNB1, POLR1B, HPRT1, U2AF2, ARF1, EEF2
